Organism: Gallus gallus
Source: Gene Ontology annotations
Aspect: biological process
Evidence codes: IBA biological aspect of ancestor

Genes annotated directly (1):
- TMEM65 (transmembrane protein 65): involved in, IBA

Further genes annotated to more specific terms (50):
ADAMTS19, TGFB2, MYL3, NOG, NKX2-5, CPE, SLIT2, HES1, LRP2, BMPR2, ID2, NRG1, SFRP2, MYH7, NOS3, TBX5, BMPR1A, TBX20, HEYL, HAND2, BMP4, SOX11, GATA4, ISL1, ATVR1,
GATA3, GJA5, HAND1, DSP, NPY2R, MYBPC3, ZFPM2, TNNT2, ZFPM1, PROX1, MED1, JAG1, RBPJ, A0A8V0XN14, BMP10, STRA6, SLIT3, NOTCH1, WNT11, PKP2, SEMA3C, A0A8V0XY91, DLL4, POU4F1, MYL2

GO term: cardiac ventricle development
The process whose specific outcome is the progression of a cardiac ventricle over time, from its formation to the mature structure. A cardiac ventricle receives blood from a cardiac atrium and pumps it out of the heart.
Identifier: GO:0003231
Parent terms: is a cardiac chamber development
Child terms with annotated genes: cardiac ventricle morphogenesis (36); ventricular septum development (27)
